Disease: autosomal recessive nonsyndromic hearing loss 7
Species: Homo sapiens
Database: GenCC gene-disease validity submissions
Identifier: MONDO:0010967

Genes (1):
- TMC1 (transmembrane channel like 1): definitive (autosomal recessive, Ambry Genetics); strong (autosomal recessive, Labcorp Genetics (formerly Invitae)) PMID:249642 PMID:251212; strong (autosomal recessive, PanelApp Australia) PMID:11850618 PMID:11850623
